increased renin activity
Mus musculus, Mouse Genome Informatics, Mammalian Phenotype annotations of single-gene genotypes

greater than the normal ability of this enzyme to cleave angiotensionogen and create angiotensin I

Identifier: MP:0005582
Synonyms: increased angiotensionogenase activity
Parent terms: is a abnormal renin activity

Genes whose perturbation gives this phenotype (13):
- Nr3c1 (nuclear receptor subfamily 3, group C, member 1): Nr3c1<Gt(ESKN92)Hgs>/Nr3c1<+> PMID:18697839
- Cyp11b2 (cytochrome P450, family 11, subfamily b, polypeptide 2): Cyp11b2<tm1Hsk>/Cyp11b2<tm1Hsk> PMID:15731365
- Vav2 (vav guanine nucleotide exchange factor 2): Vav2<tm1Tnr>/Vav2<tm1Tnr> PMID:17202406
- Agtr1a (angiotensin II receptor, type 1a): Agtr1a<tm1Afu>/Agtr1a<tm1Afu> PMID:7642517
- Nos2 (nitric oxide synthase 2, inducible): Nos2<tm1Mrl>/Nos2<tm1Mrl> PMID:18413498
- Vdr (vitamin D (1,25-dihydroxyvitamin D3) receptor): Vdr<tm1Mbd>/Vdr<tm1Mbd> PMID:12122115
- Nr3c2 (nuclear receptor subfamily 3, group C, member 2): Nr3c2<tm1Gsc>/Nr3c2<tm1Gsc> PMID:9689096; Nr3c2<tm1Gsc>/Nr3c2<+> PMID:9689096
- Vav3 (vav guanine nucleotide exchange factor 3): Vav3<tm1Xrb>/Vav3<tm1Xrb> PMID:17202406
- Ptger1 (prostaglandin E receptor 1 (subtype EP1)): Ptger1<tm1Jdm>/Ptger1<tm1Jdm> PMID:11160156
- Slc5a2 (solute carrier family 5 (sodium/glucose cotransporter), member 2): Slc5a2<tm1Lex>/Slc5a2<tm1Lex> PMID:20616166
- Slc12a1 (solute carrier family 12, member 1): Slc12a1<tm1Tkh>/Slc12a1<tm1Tkh> PMID:10779555
- Drd3 (dopamine receptor D3): Drd3<tm1Dac>/Drd3<tm1Dac> PMID:9691085; Drd3<tm1Dac>/Drd3<+> PMID:9691085
- Ace (angiotensin I converting enzyme): Ace<tm8.1Keb>/Ace<tm8.1Keb> PMID:18158355; Ace<tm1Keb>/Ace<tm1Keb> PMID:18158355; Ace<tm9Keb>/Ace<tm9Keb> PMID:21115616
